Organism: Homo sapiens
Source: MSigDB 2026.2.Hs, GO cellular component

Members (153):
COL18A1, C4B, TNC, PON1, COL8A2, PLA2G7, APOH, CNTFR, APOC4, TNXB, LCAT, TSHB, APOC3, IL23A, COL8A1, LAMA2, COL20A1, APOA4, IGFBP6, IGFBP3, FGL2, LAMA3, INHBA, PCYOX1, FGA,
C1QC, FSHB, CRLF1, THBS4, PLTP, LAMA4, RNH1, IGHE, IL12B, FGB, COL3A1, THBS3, EMILIN1, C1R, APOL1, IGHA2, LTBP4, COL9A1, CLCF1, C3, COL4A2, LTBP3, MATN4, C1QA, COL1A2,
NTN4, EMILIN3, COL21A1, SELENOS, APOM, APOA1, COL5A2, COL5A3, SERPINF2, LAMB4, PIGR, MATN2, IGHA1, C1QB, TNR, COL24A1, COMP, IGHM, COL27A1, MMRN2, LTBP1, IGKV3-20, THBS1, MMRN1, COL6A6,
COL4A1, COL12A1, C4A, LAMB1, JCHAIN, COL6A2, TGFB1, COL2A1, LAMC1, IGF1, APOC2, COL26A1, LPA, FGG, LHB, CLU, COL14A1, EMILIN2, LAMC2, INHA, COL4A5, APP, IGFBP5, COL6A1, COL5A1,
CGA, COL9A2, C1S, APOA2, COL11A1, APOC1, MATN1, IGHG3, APOA5, APOE, COL1A1, COL9A3, TGFB2, MATN3, IGFALS, FN1, FGL1, LAMC3, RELN, LUM, THBS2, COL28A1, COL4A6, COL6A3, LAMA5,
HPR, TNN, LAMB2, IGHG4, COL4A3, IGHG1, COL15A1, LTBP2, COL19A1, C2, COL7A1, APOB, COL22A1, COL10A1, IGHD, COL6A5, TGFB3, IL12A, COL4A4, IGHG2, COL11A2, EBI3, LAMA1, CETP, ANG,
LAMB3, COL16A1, CGB3

Gene list: GOCC_EXTRACELLULAR_PROTEIN_CONTAINING_COMPLEX
extracellular protein-containing complex
Exact source: GO:0140392
